Organism: Caenorhabditis elegans
Source: Alliance of Genome Resources disease annotations
Evidence codes: IEA electronic annotation

Associated genes (1):
- sup-17 (Disintegrin and metalloproteinase domain-containing protein 10 homolog): implicated via orthology, IEA based on ADAM10 (Hsa)

Disease: reticulate acropigmentation of Kitamura
A pigmentation disease characterized by lesions that initially arise as letiginous, hyperpigmented macules in a reticular pattern on the dorsal aspect of the hands and feet. Over time, lesions may spread proximally and may darken; palmoplantar pitting and dermatoglyphic disruption may also be present.
Identifier: DOID:0060258
Synonyms: Acropigmentatio Reticularis; Kitamura Reticulate Acropigmentation; RAK; RAPK; Reticulate Pigmentation of Kitamura; RPK
Parent terms: is a Dowling-Degos disease
